# TG(16:0/18:3(6Z,9Z,12Z)/20:5(5Z,8Z,11Z,14Z,17Z))

Organism: Homo sapiens
Source: Harmonizome dataset HMDB Metabolites of Enzymes
Set type: metabolite
Association: protein-metabolite associations by manual literature curation
Measurement: association by literature curation

Genes (34):
APOA1, APOA4, APOA5, APOB, APOC3, APOE, CD36, CEL, CES1, CETP, CPT1A, CPT1B, CPT2, DGAT1, DGAT2, LIPA, LIPC, LIPE, LIPF, LIPG, LPL, MGLL, MOGAT1, MOGAT2, MOGAT3,
MTTP, P4HB, PLB1, PNLIP, PNLIPRP1, PNLIPRP2, PNPLA3, PNPLA4, SLC27A1

Link: http://www.hmdb.ca/metabolites/HMDB44301
